apoptosome
Danio rerio, Gene Ontology annotations

A multisubunit protein complex involved in the signaling phase of the apoptotic process. In mammals it is typically composed of seven Apaf-1 subunits bound to cytochrome c and caspase-9. A similar complex to promote apoptosis is formed from homologous gene products in other eukaryotic organisms.

Identifier: GO:0043293
Parent terms: is a protein-containing complex; part of cytosol
Aspect: cellular component
Evidence codes: IEA electronic annotation

Genes annotated directly (1):
- apaf1 (apoptotic peptidase activating factor 1): part of, IEA
